transferase activity
Bos taurus, Gene Ontology annotations

Catalysis of the transfer of a group, e.g. a methyl group, glycosyl group, acyl group, phosphorus-containing, or other groups, from one compound (generally regarded as the donor) to another compound (generally regarded as the acceptor). Transferase is the systematic name for any enzyme of EC class 2.

Identifier: GO:0016740
Parent terms: is a catalytic activity
Child terms with annotated genes: transferase activity, transferring one-carbon groups (193); transketolase or transaldolase activity (5); acyltransferase activity (644); glycosyltransferase activity (254); transferase activity, transferring alkyl or aryl (other than methyl) groups (60); transferase activity, transferring nitrogenous groups (29); transferase activity, transferring phosphorus-containing groups (824); transferase activity, transferring sulphur-containing groups (71); selenotransferase activity (1); molybdopterin molybdotransferase activity (1); microtubule plus end polymerase activity (1); cholesterol-protein transferase activity (1); tRNA 5-taurinomethyluridine synthase activity (2)
Aspect: molecular function
Further genes annotated only to more specific terms: 1590
Evidence codes: IEA electronic annotation

Genes annotated directly: enables, IEA (482):
MAGI1, NEK6, NAA11, MKNK1, PLK2, NEK9, G3MX00, NAA40, JAK2, TIPARP, CDKL4, TRRAP, SRPK1, ZC3HAV1, LRRK2, NEK3, NEK11, DGKI, SPTLC3, RPS6KA5, CDK3, RPS6KA2, PRKAA2, CDKL5, PLK3,
MAP3K4, CDK11, ATR, MELK, PRKCG, DOT1L, MST1R, MAP3K5, TTK, GMPPB, CDK9, CDKL2, PRAG1, CDK14, ALAS2, TNK2, MAP2K1, MTERF4, LMTK1, TAOK2, MAST1, CSNK1E, JAK3, CDK16, EPHA6,
BMX, STK10, DGKZ, CDK18, GCAT, FGFR4, MARK4, MAPK10, CERKL, ITK, PIP5K1A, CDC42BPG, DYRK3, PNCK, PARP4, TESK1, SNRK, DLG1, MCAT, NEK8, SPHK1, PARP3, TJP2, PDK2, FLT3,
PDGFRA, RYK, VRK2, LRGUK, BMP2K, SRPK2, NAA10, MAP3K9, LMTK2, BUB1, CHEK1, CDK12, PARP12, SPHK2, PHKG1, MAST2, DMPK, DLG3, CLK4, WEE2, JAK1, MAP3K10, MAP3K15, RET, RPS6KB1,
PI4K2A, CDK10, HIPK1, MOS, AXL, STK36, NAGS, PRKCI, KSR1, ACVR1B, MARK1, WNK4, ROS1, RPS6KA1, ACVR2B, KDR, PTK2, LCK, MAPKAPK2, LATS2, MOK, GRK7, MAP3K6, BRSK2, WNK1,
EPHB3, TXK, PARP11, PARP9, HIPK4, AGK, RPS6KA4, KAT14, LMTK3, TSSK4, FLT4, TRPT1, TYK2, GRK6, STK32B, NUAK1, KAT2A, ROR1, CILK1, PRKCE, BMPR1B, CIT, TNK1, PARP6, MAPK7,
CDK20, MAP3K13, TESK2, NEK2, CERK, NAT10, TGFBR2, GAK, ROCK1, SBK1, PIK3C2G, DYRK4, SRPK3, A0ABI0P1R5, DYRK1A, PKMYT1, TJP3, PAK3, PI4KA, DAPK1, CLK1, TSSK2, ACVR1C, PARP2, A0ABI0NTA4,
TLK2, DGKD, TRMU, INSRR, MAPK6, AKT1, TRIO, GSK3B, DYRK2, MPP2, NEK1, BABAM2, EIF2AK1, DCLK1, DGKK, MAP3K21, RSKR, LOC101905399, SMG1, NEK5, MAGI2, PARP8, ZAP70, PKN3, NEK4,
AKT2, MYLK, PARP14, CSK, RIPK3, PI4KB, PRKCH, MAP3K11, PDPK1, CDC7, DGKQ, DCLK2, TAOK3, FTCDNL1, A0ABI0P3N8, EPHA5, A0ABI0NQN4, HIPK2, MAP2K5, CSF1R, PIP4K2C, EPHB1, PRKAA1, CARD14, LOC112442710,
CAMK1G, A0A3Q1MI36, INSR, A0ABI0P1G1, MYLK4, CAMK1D, PIM3, MAK, DDR2, RIPK4, PIK3C3, ERBB2, PRKCZ, STK11, LOC505773, CAMK1, HCK, ACVR1, MATK, EPHA4, TAOK1, DDR1, CAMKK2, STK17A, NLK,
MPP3, PIK3CB, FTCD, SETD7, PIK3CD, STK32C, DAPK2, ERN1, ASPNAT, PIK3CG, PALS2, DGKB, STK17B, PINK1, SYK, LOC100138998, SRC, GSK3A, PTK2B, BMPR1A, FGR, WEE1, ULK2, ABL2, NIM1K,
ATM, CAMK2G, MAP2K3, MAPKAPK5, SLK, RIPK1, PRKD1, MAST4, NUAK2, MAP2K7, SPTLC2, AANAT, SRM, FLT1, PTAR1, CAMK2A, PIGN, IGF1R, ERN2, PRKCD, PRKCA, PAK2, AAK1, TKFC, EIF2AK4,
FRK, EPHA3, MTOR, PI4K2B, EPHB4, DLG5, PDK1, COASY, PDGFRB, DLG4, CAMKK1, FGFR1, FER, ROR2, FES, MPP4, TYRO3, LYN, SETDB1, MAP3K12, PTK6, LYRM1, RPS6KA6, PDK4, NAA30,
TSR3, MAP4K4, MINK1, CAMK4, PRKD3, PALS1, LATS1, PARP16, EPHA8, EPHB2, KAT2B, CDK6, PRKG2, ROCK2, TJP1, BHMT2, MKNK2, DAPK3, SIK2, DYRK1B, TSSK5, MAPK4, PARP1, TIE1, MAP3K19,
CDK7, SEPSECS, BRAF, TERT, WNK2, NTRK3, CDK8, TNKS2, KALRN, PIP4K2B, ABL1, SGK2, IRAK1, MAP3K8, AURKB, DCLK3, CDK19, AURKC, HUNK, MAPK8, TLK1, NAA20, MAPK9, PRKDC, HIPK3,
NEK7, PDIK1L, SPEG, PIP5K1B, PIM1, PIP4K2A, WNK3, PRKD2, CDKAL1, STK32A, PIKFYVE, SAT2, ALAS1, PIK3C2A, CDK5, DGKH, GNPNAT1, YES1, MTR, NEK10, EGFR, PIK3C2B, CSNK1G3, MAP3K20, CSNK2A2,
MERTK, MAP3K14, DLG2, PIP5K1C, CDKL1, MAP2K4, MYO3B, STK16, FNTA, AKT3, ALK, STYK1, PTK7, PLK5, CDC42BPA, EPHA1, FGFR3, TSSK1, CSNK1G2, EPHA7, TSSK6, CDC42BPB, ACVRL1, DGKG, SBK2,
CDKL3, RPS6KA3, CDK5RAP1, MARK3, PRKCQ, NTRK1, PIM2, PEAK1, EIF2AK2, TNKS, MASTL, CDK15, MARK2, TEC, BRSK1, SBK3, MAPK3, ULK3, STK38L, FASN, SIK1, TNIK, SRMS, TP53RK, MAST3,
MAP3K1, ERBB4, CHEK2, EPHA2, MYLK3, MUSK, BTK, MET, SGK3, FGFR2, PARP10, PKN2, CASK, SIK3, CDK17, PDK3, PBK, CLK2, STK35, DGKE, MAPK1, PIK3R4, MAGI3, GRK4, ULK1,
A0ABI0NR23, NTRK2, LOC613515, SUV39H1, KSR2, RPS6KB2, MAP2K2
